Organism: Homo sapiens
Source: Probes & Drugs

Targets (9):
- ALDH1A1 (aldehyde dehydrogenase 1 family member A1): biochemical pActivity 4.4
- AMPC: biochemical pActivity 4.0
- FFP: biochemical pActivity 4.1
- FTL (ferritin light chain): biochemical pActivity 4.3
- HPGD (15-hydroxyprostaglandin dehydrogenase): biochemical pActivity 4.4
- HSD17B10 (hydroxysteroid 17-beta dehydrogenase 10): biochemical pActivity 4.4
- KDM4E (lysine demethylase 4E): biochemical pActivity 4.45
- LMNA (lamin A/C): biochemical pActivity 4.9
- MAPK1 (mitogen-activated protein kinase 1): biochemical pActivity 4.4

Compound: WAY-347808
